# Brain expression cluster 25: Non-specific - Transcription

Organism: Homo sapiens
Source: Human Protein Atlas

Genes (477):
ABCD4, ABLIM3, ACSBG2, ACVR2B, ADAMTS18, ADAMTS5, AFG2A, AGL, ALDH1A1, ALDH1L2, ALOX5, ANO10, ANP32E, APCDD1L, APMAP, APOBEC3D, APOM, APPL2, ARAF, ARF6, ARHGEF10L, ARID2, ARID3B, ARMH3, ARPIN,
ASB16, ASCL3, ASPN, ASXL2, ATAD2B, ATF7IP, ATP5F1C, ATPAF2, AURKA, AURKB, B3GALT4, BANP, BCL6, BEST2, BFAR, BLM, BLTP3A, BRD10, BTBD7, BTG2, BTN2A1, C11orf52, C17orf67, C1orf56, C1QTNF3,
C2orf68, C4orf33, C8orf58, C9orf72, CAMKMT, CASP3, CBS, CCDC107, CCDC12, CCDC126, CCDC134, CCDC142, CCDC200, CCNJ, CD300LF, CD70, CDCA4, CDK4, CECR2, CENPU, CEP85L, CERS5, CFDP1, CFLAR, CGB3,
CHD1, CHD7, CHD9, CHN2, CHRNA6, CIDEB, CLEC17A, CLEC1A, CLEC2A, CLIC3, CNNM3, CNOT2, CNPY4, CNTLN, COG8, COMMD5, COX20, CPVL, CREB3L4, CREBRF, CRY1, CST7, CTBP2, CTDSP2, CTSW,
CWF19L2, DAO, DCAF1, DCLRE1B, DDIT4, DDX31, DDX59, DGKD, DHDDS, DHH, DHTKD1, DNAAF5, DNAJB12, EBF1, EDEM2, EHD1, EHD4, ELK3, ELP6, ENO3, ENSG00000267318, ENSG00000269095, ENSG00000283782, ENSG00000285283, ENSG00000286098,
EPC1, ERC1, ERRFI1, EXOSC1, FAM131C, FAM221B, FANCC, FBXL4, FBXO22, FBXO24, FBXO5, FCSK, FGF20, FGGY, FGL2, FITM1, FLT3, FOXN3, FRAT1, FREM1, FSAF1, GABPB1, GADD45G, GALNT13, GALNT7,
GCC1, GDPD3, GGNBP2, GKAP1, GLIPR1L1, GNRH1, GOLGA6C, GPAT4, GPRC5C, GPRIN3, GRPEL2, GYS1, GZF1, H1-2, H1-5, H2BC10, H2BC18, H2BC7, H3-7, HACD1, HLA-DPB1, HLTF, HOGA1, HOMER3, HPDL,
HSPA1L, HSPB2, IER2, IFFO2, IFNLR1, IGF2BP2, IKZF4, IL15, INO80, IRF2, ITGB1BP2, ITGBL1, JAML, KCND1, KCTD11, KCTD3, KCTD8, KDM4C, KDM7A, KHNYN, KLHL20, KLK8, KRABD5, KRT26, LATS2,
LCAT, LCOR, LCORL, LHX1, LIMA1, LINGO4, LMAN1L, LMBR1L, LMBRD1, LNPEP, LPCAT3, LSM6, LSM8, LURAP1L, MAMDC4, MAML2, MAML3, MAP2K6, MAP3K3, MAX, MCM3, MCM8, MED22, MED26, MEX3A,
MGAT4A, MIER3, MINDY2, MKNK2, MOB3C, MORC2, MPP3, MTG2, MTHFD1L, MTHFS, MTSS1, MUTYH, MYOM3, NAA60, NAT9, NATD1, NCF1, NFATC2IP, NFATC3, NFIA, NFIL3, NFKBID, NFKBIE, NONO, NOP14,
NOTO, NPFFR1, NSD1, NT5C, NUP188, NUP205, NUP210, NUP85, NXT1, OIP5, OSBPL2, OTULIN, P2RX4, PAG1, PAGR1, PAN3, PATJ, PAX3, PCBP2, PCCA, PCDHGB4, PCF11, PCIF1, PCMTD1, PDPR,
PELI2, PEX7, PGM5, PHIP, PILRA, PKN3, PKNOX1, PLCB4, PLCH2, PLCXD3, PLXNA3, PLXNB2, PPM1D, PPP1R14D, PPP1R35, PPP4R1, PRDM1, PRIMPOL, PRPF38A, PRPF38B, PRRG2, PSPH, PTPN12, PTPN18, QSER1,
RAB33B, RADIL, RAF1, RALGAPA1, RANBP17, RBCK1, RBL1, RBM38, RCAN3, RGN, RIOK1, RMDN1, RNF103, RNF122, RNF146, RNF19B, RNF222, ROCK1, RP9, RRAD, RRM1, RUMY1, RUMY2, S100G, S100PBP,
SASS6, SCLT1, SEC14L1, SEMA3G, SENP7, SETD2, SFMBT1, SGCA, SGF29, SHLD1, SKA2, SLC16A13, SLC23A3, SLC26A2, SLC26A5, SLC35F4, SLC38A1, SLC46A1, SLC9D1, SLTM, SMAD5, SMAD7, SMAGP, SMARCB1, SMARCD2,
SMC1A, SMC3, SMCHD1, SNAPC1, SNRNP48, SNRPD1, SOCS1, SP1, SP2, SPATA25, SPECC1L, SPRY2, SPSB2, SPSB3, SRGAP2, SRGAP2B, SRGAP2C, SRRT, STAG1, STARD4, STK10, STK31, STK38, SUSD6, SYNCRIP,
TAF2, TARBP2, TBPL2, TCAIM, TCF19, TELO2, TET1, TEX14, TEX54, TFAP2A, TFDP2, TIGD2, TLE2, TMEM11, TMEM156, TMEM51, TMEM80, TMEM95, TMLHE, TOB2, TOMM20L, TPCN1, TPM4, TRAJ35, TRAJ40,
TRAJ41, TRAJ42, TRAJ43, TRAJ44, TRAJ45, TRAJ46, TRAJ47, TRAJ48, TRAJ49, TRIM39, TRMT10B, TRNAU1AP, TSTD3P, TTC36, TUBD1, UBE2J2, UBXN2A, UNK, URI1, USP29, USP3, VPS54, WDR73, XIRP1, YY2,
ZBTB10, ZBTB20, ZBTB25, ZCCHC9, ZCWPW1, ZDHHC2, ZFAND4, ZFAND6, ZFX, ZFYVE26, ZNF100, ZNF112, ZNF12, ZNF136, ZNF143, ZNF197, ZNF212, ZNF222, ZNF28, ZNF283, ZNF35, ZNF354C, ZNF394, ZNF431, ZNF439,
ZNF44, ZNF45, ZNF521, ZNF559, ZNF561, ZNF562, ZNF578, ZNF579, ZNF581, ZNF610, ZNF613, ZNF620, ZNF630, ZNF672, ZNF688, ZNF699, ZNF700, ZNF701, ZNF740, ZNF790, ZNF791, ZNF816, ZNF844, ZNF878, ZNF880,
ZNF90, ZSCAN2
